G83555HU
Homo sapiens, Enrichr library GlyGen Glycosylated Proteins 2022

Set type: proteins carrying a glycan
Resource: https://www.glygen.org/

Genes (23):
APOD, LUM, VWF, COMP, CRAT, PTGDS, HPX, CLU, SPARC, MUC6, KLK3, PIK3IP1, LTF, C1QA, SEMG2, ATRN, ACE2, CP, FN1, IL18BP, SERPINA6, TIMP1, CFI
